# SP2 (Sp2 transcription factor)

Organism: Homo sapiens
Source: ChEA3 tissue library, innate immunity
Content: genes co-expressed with the factor in samples of this tissue

Co-expressed genes (299):
CCNK, SF3B4, MBD6, RP11-274B21.2, GTF2IP13, CNOT3, RP11-384K6.6, HIVEP3, ATXN2L, FBXO46, FBRS, SPDYE5, CRTC2, CCDC97, PROSER3, REXO1, KMT2B, DTX2P1, SYVN1, RAD23A, DOT1L, KMT2D, FOXP4, TRIB1, OR7E94P,
SRCAP, SRPRA, MTATP6P1, PPIEL, DBF4B, SAMD4B, BRD4, RP11-274B21.4, SETD1B, FIZ1, ZBTB7A, ZNF384, ADGB, NTNG2, PRR14, RNF44, CREBBP, SETD1A, BICRA, CNOT4, CHERP, FBRSL1, RP11-274B21.1, JARID2, AC009065.1,
POM121, ERF, PTPN23, PPRC1, SPDYE16, SLC9A8, FAM157A, ADM2, PLAGL2, PPAN-P2RY11, ABC13-47488600E17.1, HCFC1, SPDYE1, GTF2IP12, FAM117A, RP11-206L10.2, MARK2, KIAA2012, AC141586.5, RP11-291L22.9, NPIPB5, ZNF335, DUXAP9, UBALD1, PMS2P3,
CDKN2A, MAP2K7, DXO, MPZ, SF3A2, LINC01347, POLR2J3, SPDYE15, MT-ND1, SCAF4, MT-CO2, SEC16A, NSUN4, CWC25, MED15, TJAP1, IL2RG, HNRNPA1P68, RP11-486B10.4, NFIC, TAF1C, SIK3, KDM6B, CCDC163, TRIM56,
MCTP2, DAZAP2, BCL7B, AL589743.1, ISL2, MED12, TSNARE1, SPDYE2, ADGRB1, CIC, MEF2D, PHB1P6, PHF12, CICP16, GSK3A, EMSY, OLIG2, R3HDM4, RPL28, NDOR1, XRCC3, RAVER1, ADGRE2, FOSL1, SPDYE6,
DENND1C, RP11-286N22.8, RP11-453N18.1, SYF2P2, NBEAL1, MBD1, ZNF142, FGFRL1, ZNF619, CBLL1, KLF3P1, TYK2, SUMO2P17, PTK2B, BRPF3, TRIM21, SH3BP2, SUPT7L, CASP8, E2F4, SUPT6H, GP6, TMEM39A, DCP1A, ARHGEF2,
MTND2P28, DDA1, CPSF7, KCND1, BET1L, RP11-96J15.1, ADNP2, LPO, ARAF, ECD, AL365181.1, TRNT1, RP11-395L14.13, UBAP1, KCTD13, MLLT6, TGFB1, ATF6B, ENSAP2, PPP1R11, TIMP1, BMS1P4, RDH13, AGAP6, ADGRG3,
NCOA5, JSRP1, USP36, MGAM, AL136097.1, RUNX1, LINC00431, LA16C-431H6.6, WIZ, UNK, PVRIG2P, DNAJB12, UGT2B15, ZNF513, RNF4, RFX1, RP11-504P24.3, RRN3P2, RAC2, RP11-313P13.4, HHLA2, TBC1D10B, PER2, ZMIZ2, EP300,
RP11-507M3.1, CRCP, EGR1, PLEKHM1P1, PXK, BMP6, AC021876.4, AKIRIN2, PIDD1, LCP2, RP11-759F5.1, ZNF414, FYB2, C1QTNF9, SNRPA, FAM193A, SLC1A6, CHRAC1, WASH7P, PAXIP1, GTPBP2, TRIM11, EP400P1, RIMKLBP1, CHP2,
SPDYE3, MGRN1, CNTRL, RP11-308D16.2, BCL6, GMIP, RBM23, FKRP, PNPLA1, A2ML1, AC006335.11, RPRD1B, MBD2, CICP14, AGAP5, SPEN, DLEU1, FBXL13, RP11-188C12.2, BRPF1, SLC9B1, ATXN7L2, AC017081.1, AC017081.3, BAZ2A,
GORASP2, MAU2, RP11-259G18.2, ERICH1, SLC22A20P, MT-CYB, ANKLE1, E2F3, CTD-2369P2.12, CAPN15, TTI1, SF3A1, PRMT2IP, RPL23A, TMEM214, NAA60, RP11-274B21.3, NR6A1, TNFSF11, POM121C, SLC12A6, AP1M2, OR4X7P, MT-ND2, RP4-668E10.2,
AP000350.8, IGLVI-42, RP11-429G17.2, RP11-5C23.4, HNRNPDLP1, RP11-1008M1.1, IGLVIV-53, TGIF2LX, RP11-448N11.3, AC007967.4, RP11-125O5.2, RP11-366N18.5, TAAR7P, TSPY25P, AC007967.3, DLGAP5P1, RP11-37O16.8, USP9YP1, DEFB133, S1PR3, RP11-641A6.8, RP11-134C1.1, OPA3, YY1AP1
